Organism: Arabidopsis thaliana
Source: miEAA, miRBase Seed family mature

microRNAs (1):
ath-miR8166

microRNA set: GAGAGUG
